Organism: Homo sapiens
Source: MSigDB 2026.2.Hs, GO biological process

Members (656):
SAC3D1, TUBD1, DAG1, CLIP4, DNAAF2, DISC1, PRKACA, HDAC6, PAFAH1B1, CEP57, DRG1, VPS4B, POC1B, RMDN1, GSK3B, TPR, CHMP3, ASPM, CEP120, CEP43, DEUP1, CETN3, DNHD1, WDR90, TPPP,
CLIP2, FMN2, DNAH12, SPAG17, TTLL6, CROCC, FER, AURKB, KAT2A, SPC25, INO80, KIF25, GSK3A, KHDC3L, HAUS5, AKAP9, PIERCE1, PLK2, SON, DNAH3, CDK5RAP2, KANSL1, PLK5, CEP72, HAUS7,
STK36, CEP152, IFT54, JHY, CEP350, CCNF, KIF15, MID1IP1, RAN, SKA1, PCM1, SPIRE2, ODAD2, CCDC102B, PKD2, BRCA2, KASH5, CSNK1D, NAT10, CCDC66, NDE1, ZMYND12, TEDC1, CDK2, MARK1,
HNRNPU, TACC2, TUBAL3, CENATAC, PLK3, DST, FIGNL2, MAP7D1, EPHA3, CDK11A, ARL2, PIERCE2, ARMC2, CHMP2B, KIZ, ARHGEF7, CDKL5, AAAS, ANKRD53, KIF4A, HAUS3, FGF13, HAUS1, CNP, DNAAF5,
CHP1, RNF19A, CLASP2, KIF3A, MZT1, MNS1, IFT56, GAS2L2, TUBA3D, PARD6A, MAP9, STARD9, KIFBP, TOGARAM2, CHD3, BBS2, DNAJB13, KIF2C, KIF2A, USP33, CLXN, RANBP9, GEN1, CTNNB1, KIF20A,
NUP62, KATNB1, MOS, STMN2, CHMP4B, SETD2, ATAT1, EML1, TUBB2B, SPACA9, CCDC78, CCDC187, NEDD1, HDAC3, CCDC13, LSM14A, BICD1, ARHGEF10, SUN1, CFAP206, CGN, HTT, TUBA1C, NLRP5, WDR62,
TUBE1, PPP2CB, CCDC15, TBCB, TACC1, TUBGCP5, HAUS8, SNCA, PARD3, CEP295NL, TUBA3E, DNAH1, TTL, TBC1D21, BRSK2, ROCK2, XRCC3, MAP1B, CYLD, TRIM54, CEP70, SPEF1, ACTB, CCDC88B, GCC2,
ENKD1, STIL, CKAP2, RIPOR2, CDK2AP2, PCNT, ZNF207, GAS2L3, CEP192, MAP1A, CAMSAP1, CALML5, ROCK1, SSNA1, HAUS4, CLTB, KIF3B, KATNA1, DRC9, RAE1, NEK6, DNAAF19, TUBB3, STAG1, TUBB4B,
MAP7, NUSAP1, TACC3, GOLGA2, TUBA3C, OBSL1, NME7, TLN1, CLIP1, MAPT, GAS2L1, KIF18A, ODAD4, DLGAP5, MAPK15, TPPP2, TUBA8, CEP295, DCX, TTLL11, ODF2, DRC2, CDK11B, CNTROB, PLK1,
TUBGCP2, FBXW5, TUBB8B, TUBG2, HAUS6, CHMP5, KIAA1614, TUBB4A, TRDN, CFAP100, WRAP73, PRKAA2, TUBA4A, GIT1, CHMP6, OCLN, CLTA, NIN, CCDC120, RSPH9, CFAP97D1, MZT2B, KIF18B, SENP6, CEP76,
KIF19, PHLDB2, SKP1, RPS3, CHMP4A, TUBB, CLTC, SLAIN1, CCDC88C, CCDC40, CHMP4C, CEP63, CDK1, RHOA, TTLL3, KANK1, PRKAA1, C10orf90, KATNBL1, RGS14, MAPRE1, ESPL1, UVRAG, BICD2, MAP7D2,
PPP1R35, WDR73, SMC3, WASHC5, CENPH, CDCA8, HYDIN, RCC1, FOXJ1, CHMP1B, LLGL1, KIF11, SSX2IP, TUBG1, ZW10, NINL, PIBF1, CALML4, CDH5, BRSK1, CFAP73, TUBA1B, MAPRE2, BIRC5, MTCL1,
MARK2, NLRP7, PDE4DIP, E2F4, DCAF13, APC2, DZIP1, NEK2, CEP97, CSAG1, DYRK1A, ABRAXAS2, CEP57L1, TPGS1, CUL7, PPP2R1B, FKBP4, CCNL1, SMC1A, SASS6, TXNDC9, EML3, CDK5R1, GBA2, KNSTRN,
PKHD1, HOOK2, APC, DNAH7, DNM2, STMN1, DCTN6, RSPH1, HSPA1A, ULK4, CHMP1A, RANGRF, CEP126, CCSER2, CDC20B, DNAH2, TTK, KAT2B, SLAIN2, INTS13, TUBGCP4, AUNIP, RNF4, BLOC1S2, PPP2R1A,
BORA, ILK, TUBGCP6, C2CD3, CFAP43, HEPACAM2, BBOF1, NCOR1, SAXO6, CRYAB, TUBB6, DNAI2, TUBA1A, CCDC8, CEP135, DNAL1, CFAP44, PSRC1, DYNC1LI1, PARD3B, MAP6, DYNLT1, SBDS, LRGUK, CEP20,
KIF24, DOCK7, CLASP1, SLK, DNAAF8, DNAAF10, CFL1, CENPE, XRCC2, DRC7, CFAP69, SDCCAG8, TTLL13, TRIM36, PRICKLE1, CKAP5, CCDC170, KANSL3, CPLANE2, MISP, NUMA1, KPNB1, DRC1, SPAG1, ZMYND10,
PADI6, CLIP3, FES, CFAP58, PTEN, CRIPT, KIF21A, CHMP7, SGO1, CDC14C, GAPDH, KATNAL2, CFAP91, STMND1, PEX14, CCDC146, CHEK1, TOGARAM1, PPFIBP1, PPP2R3C, ATXN7, EFHC1, CEP131, CENPA, KIF23,
NUF2, TUBB8, CCDC57, CAV3, MAP2, TUBB1, SIK3, NDEL1, DNAAF4, GPSM1, CCNB1, NUDC, SIRT1, DCTN2, ALMS1, TBCC, RBX1, RBM14, FAM107A, TTLL2, INPP5J, TMEM67, DCTN1, SAPCD2, TLE6,
CPAP, NAV1, POC5, EML4, TRIM37, TPPP3, TTBK2, TTLL9, RAB6C, UHRF1, GPSM2, BCCIP, LZTS2, OOEP, INPPL1, NCKAP5L, UBXN2B, MAP10, LLGL2, HSPA1B, CUL9, CAMSAP3, CDC14A, CSTPP1, EFNA5,
NTMT1, RTTN, PARP3, CCDC39, TTLL1, FIGNL1, CDK5, NLRP2, TEDC2, TPX2, CALML6, CEP250, STAG2, LRRC49, TBCD, SPAST, DAW1, NDC80, KIF4B, KIF2B, CUL1, RP1L1, DNAI3, CFAP65, MARK4,
MARK3, GNAI1, PARD6B, DCLK2, HOATZ, GJA1, TTLL7, CHORDC1, DYNC1H1, PDCD6IP, SPAG5, SPDL1, DNAH5, CEP44, DYNC1LI2, SPAG16, STMN4, RP1, CNTLN, TAOK1, SRGAP2, TPGS2, HOOK1, MAPRE3, EFCAB11,
KIFC1, TTLL8, PCLAF, UXT, ATF5, CCDC68, CCP110, ZBED3, PPP1R12A, DNAAF6, DRC11, DRC4, CHMP2A, DNAI4, TTLL5, LMNA, AURKC, CFAP46, CFAP157, CETN2, MEIG1, SUN2, PTPA, DNAAF11, SPATA7,
ITGB1BP2, CEP68, DNAH8, TTLL4, SPIRE1, CFAP47, FAM110A, TUBB2A, FLNA, PARD6G, ARHGEF2, ABL1, MCIDAS, PRUNE1, ODAD1, DRC11L, CDC14B, SLC16A1, HDGFL3, DDB1, NCKAP5, CCDC63, PAK1, CFAP20, ITGB1,
MAP1S, BCL2L10, NSFL1C, ABRAXAS1, MID1, CCDC69, KIAA0753, CAPN6, DNAAF1, BRCA1, DNAH17, TNKS, CETN1, HAUS2, TBCE, ATXN3, MAP4, DLG1, FSIP2, CHEK2, CEP19, GTF2B, DNAAF3, NAT9, HOOK3,
CIB1, PPFIA1, MAP6D1, RACGAP1, STMN3, TUBGCP3, RSPH6A, ANKFN1, FSD1, EML2, AURKA, AFG2B, KATNAL1, CHMP4BP1, LIMK2, SKA2, SRGAP2C, CAMSAP2, NPM1, RAB11A, SPICE1, CCNL2, INSC, SKA3, MZT2A,
MECP2, BMERB1, ZPR1, TRPV4, RSPH4A, PLK4, CCDC61, MAP7D3, FBXL13, EZR, NEK7, CEP85, NAV3, PRC1, TBCEL, TTC12, LRRC23, PPP2CA, CFAP74, KAT5, CCDC88A, SPEF2, CCSAP, ODAD3, BBS4,
FIGN, DNAI1, VCP, INCENP, DIXDC1, TRIM46

Set: GOBP_MICROTUBULE_CYTOSKELETON_ORGANIZATION
microtubule cytoskeleton organization
Exact source: GO:0000226
